Organism: Homo sapiens
Source: Probes & Drugs

Targets (5):
- CAVIN4 (caveolae associated protein 4): covalent
- METAP1 (methionyl aminopeptidase 1): covalent
- MURB: covalent
- MURD: covalent
- MURE: covalent

Compound: PD138908
